# loop of Henle development

Organism: Rattus norvegicus
Source: Gene Ontology annotations
Aspect: biological process
Evidence codes: ISO sequence orthology

The process whose specific outcome is the progression of the loop of Henle over time, from its formation to the mature structure. The loop of Henle is a nephron tubule that connects the proximal convoluted tubule to the distal convoluted tubule.

Genes annotated directly (3):
- Dll1 (delta like canonical Notch ligand 1): involved in, ISO
- Umod (uromodulin): acts upstream of or within, ISO
- Jag1 (jagged canonical Notch ligand 1): involved in, ISO

Further genes annotated to more specific terms (8):
Aqp1, Irx2, Irx1, Hes5, Pkd1, Pou3f3, Wnt7b, Irx3

Identifier: GO:0072070
Synonyms: intermediate tubule development
Parent terms: is a nephron tubule development
Child terms with annotated genes: ascending thin limb development (3); descending thin limb development (1); specification of loop of Henle identity (4); metanephric loop of Henle development (5)
